# miR-532-5p (seed AUGCCUU)

Organism: Homo sapiens
Source: TargetScanHuman 8.0
Method: default predictions from seed matches in 3' UTRs; a lower score predicts stronger repression

Members: hsa-miR-532-5p CAUGCCUUGAGUGUAGGACCGU

Cumulative weighted context++ score -0.4 or lower (22):
- RASSF5 (Ras association domain family member 5)
- ZMPSTE24 (zinc metallopeptidase STE24)
- CCNG1 (cyclin G1)
- DENND6A (DENN domain containing 6A)
- KRAS (KRas proto-oncogene, GTPase)
- NDP (norrin cystine knot growth factor NDP)
- ZNF250 (zinc finger protein 250)
- MRPL18 (mitochondrial ribosomal protein L18)
- ZKSCAN1 (zinc finger with KRAB and SCAN domains 1)
- CRIPT (CXXC repeat containing interactor of PDZ3 domain)
- BICDL1 (BICD family like cargo adaptor 1)
- GBP1 (guanylate binding protein 1)
- NFATC2IP (nuclear factor of activated T cells 2 interacting protein)
- ERO1A (endoplasmic reticulum oxidoreductase 1 alpha)
- CLVS2 (clavesin 2)
- CXCL2 (C-X-C motif chemokine ligand 2)
- SMIM10 (small integral membrane protein 10)
- GPR137C (G protein-coupled receptor 137C)
- DDHD1 (DDHD domain containing 1)
- CYCS (cytochrome c, somatic)
- TTC14 (tetratricopeptide repeat domain 14)
- CXCL1 (C-X-C motif chemokine ligand 1)

Score from -0.4 to -0.2 (66):
- SLC25A14 (solute carrier family 25 member 14)
- MDH2 (malate dehydrogenase 2)
- SF3A3 (splicing factor 3a subunit 3)
- APBB2 (amyloid beta precursor protein binding family B member 2)
- TMUB2 (transmembrane and ubiquitin like domain containing 2)
- ERCC6L (ERCC excision repair 6 like DNA helicase)
- SLC39A8 (solute carrier family 39 member 8)
- ZNF667 (zinc finger protein 667)
- SC5D (sterol-C5-desaturase)
- ZNF148 (zinc finger protein 148)
- HNRNPDL (heterogeneous nuclear ribonucleoprotein D like)
- SH3BGRL2 (SH3 domain binding glutamate rich protein like 2)
- PSMD5 (proteasome 26S subunit, non-ATPase 5)
- PAK5 (p21 (RAC1) activated kinase 5)
- MRTFB (myocardin related transcription factor B)
- LEP (leptin)
- CAPN3 (calpain 3)
- SRRM2 (serine/arginine repetitive matrix 2)
- PSMD9 (proteasome 26S subunit, non-ATPase 9)
- NFIB (nuclear factor I B)
- PP13439
- MEIS1 (Meis homeobox 1)
- MED1 (mediator complex subunit 1)
- IRS2 (insulin receptor substrate 2)
- NYAP2 (neuronal tyrosine-phosphorylated phosphoinositide-3-kinase adaptor 2)
- HSPA9 (heat shock protein family A (Hsp70) member 9)
- NSG2 (neuronal vesicle trafficking associated 2)
- RAB18 (RAB18, member RAS oncogene family)
- LINGO2 (leucine rich repeat and Ig domain containing 2)
- RAB11A (RAB11A, member RAS oncogene family)
- NAA50 (N-alpha-acetyltransferase 50, NatE catalytic subunit)
- UBE2E3 (ubiquitin conjugating enzyme E2 E3)
- RAVER2 (ribonucleoprotein, PTB binding 2)
- SELENOH (selenoprotein H)
- SPAG6 (sperm associated antigen 6)
- GFRA1 (GDNF family receptor alpha 1)
- NKD1 (NKD inhibitor of Wnt signaling pathway 1)
- MTMR4 (myotubularin related protein 4)
- TAP1 (transporter 1, ATP binding cassette subfamily B member)
- KLHL7 (kelch like family member 7)
- IARS2 (isoleucyl-tRNA synthetase 2, mitochondrial)
- IL6ST (interleukin 6 cytokine family signal transducer)
- MPP7 (MAGUK p55 scaffold protein 7)
- CD40LG (CD40 ligand)
- FRS2 (fibroblast growth factor receptor substrate 2)
- DGKH (diacylglycerol kinase eta)
- FGF14 (fibroblast growth factor 14)
- RCOR1 (REST corepressor 1)
- MCTP1 (multiple C2 and transmembrane domain containing 1)
- ZDHHC13 (zDHHC palmitoyltransferase 13)
- CCR4 (C-C motif chemokine receptor 4)
- PCED1A (PC-esterase domain containing 1A)
- SESTD1 (SEC14 and spectrin domain containing 1)
- NUDT3 (nudix hydrolase 3)
- GPRASP3 (G protein-coupled receptor associated sorting protein family member 3)
- STC2 (stanniocalcin 2)
- PURA (purine rich element binding protein A)
- ATP2C1 (ATPase secretory pathway Ca2+ transporting 1)
- CLPX (caseinolytic mitochondrial matrix peptidase chaperone subunit X)
- RABIF (RAB interacting factor)
- CPEB3 (cytoplasmic polyadenylation element binding protein 3)
- C11orf87 (chromosome 11 open reading frame 87)
- DHFR (dihydrofolate reductase)
- TMEM254 (transmembrane protein 254)
- GBP3 (guanylate binding protein 3)
- ST6GALNAC5 (ST6 N-acetylgalactosaminide alpha-2,6-sialyltransferase 5)

Score weaker than -0.2, or not scored (158):
ADAM22, ANTXR2, ARID2, ARPP19, ASXL2, ATP13A3, ATP2B1, BACE1, BACH1, BAG1, BDP1, BLOC1S5, BNC2, BRF2, CACNB4, CAMK2G, CAMK2N1, CAPZB, CASP16P, CCDC43, CEP57L1, CHD9, CHL1, CHST2, COPS2,
CPD, CRP, CSF1, CSNK1A1, CTBP2, CTD-2228K2.5, CTDSPL2, CTNNBL1, CYSLTR1, DCAF17, DNMT3A, ELOVL4, EPC1, EPHA4, EXOC5, EXOC8, EYA3, FBXO42, FOXP1, G6PC3, GALNT3, GAN, GAREM1, GATAD2B, GDAP2,
GNB4, GPC4, GREB1, HCN1, HELLS, HELZ, HMGB3, HNRNPA3, ID4, IDE, IGDCC4, IL1RAPL1, ITGA11, ITGB8, KAZN, KCNK10, KCNK12, KDM5B, KIAA1586, KIF26B, KIN, KLF12, KLHL11, LNPEP, LRP6,
MAP1B, MAPKAPK3, MBD5, MINDY2, MLLT3, MRRF, MTSS1, MYH9, NAP1L1, NKAP, NPAS3, NRP2, NSUN5, NUAK1, NUDT5, ORMDL2, PAPOLG, PCGF3, PCSK1, PDCD4, PDE3A, PDZD2, PEX19, PLAG1, PLXNA4,
POU6F2, PPM1A, PRP4K, PTEN, PTPRG, PTPRJ, PURB, QTMAN, RBM8A, RIMKLB, RNF121, RP11-1055B8.7, RP11-480I12.4, RPL14, RPS6, RPS6KA3, RYK, SETD9, SH3PXD2A, SLC25A12, SLC60A2, SLC7A11, SLITRK1, SMAD2, SMARCC1,
SNX16, SON, SP8, SPIRE1, SURF2, TASOR2, TBC1D15, TEAD1, TLL2, TMEM106B, TMEM168, TMEM236, TPR, TRHDE, TTN, TULP4, TWIST1, UBAP2L, USP46, VAMP1, XPO1, XRCC5, YIPF6, YY1, ZC3H12C,
ZC3H14, ZFHX3, ZFP91, ZNF248, ZNF536, ZNF608, ZNF70, ZNRF1
